Organism: Homo sapiens
Source: Harmonizome dataset CTD Gene-Chemical Interactions
Set type: chemical
Association: gene-chemical associations by manual literature curation
Measurement: association by literature curation

Genes (12):
- BCL2L1 (BCL2 like 1)
- BCL2 (BCL2 apoptosis regulator)
- DIABLO (diablo IAP-binding mitochondrial protein)
- BAX (BCL2 associated X, apoptosis regulator)
- CYCS (cytochrome c, somatic)
- CASP9 (caspase 9)
- TP53 (tumor protein p53)
- CASP8 (caspase 8)
- CDKN1A (cyclin dependent kinase inhibitor 1A)
- BBC3 (BCL2 binding component 3)
- CASP7 (caspase 7)
- BAD (BCL2 associated agonist of cell death)

Gene list: anthraceno(1,2-c)(1,2,5)selenadiazolo-6,11-dione
Link: http://ctdbase.org/detail.go?type=chem&acc=C540917
